Organism: Homo sapiens
Source: Enrichr library GlyGen Glycosylated Proteins 2022
Set type: proteins carrying a glycan
Resource: https://www.glygen.org/

Genes (23):
NPNT THBS1 LTF OLFML3 CLU JCHAIN PTGDS UMOD LHB PIGR DCN AEBP1 CALU KLK3 CD59 ACE2 CSN1S1 LUM PAEP HP CGA POSTN APOD

Gene list: G24835MQ
